# AnxA2-p11 complex

Organism: Mus musculus
Source: Gene Ontology annotations
Aspect: cellular component
Evidence codes: IEA electronic annotation; ISO sequence orthology

A heterotetrameric protein complex comprising two Annexin A2 (AnxA2) monomers and two copies of its binding partner, S100 protein p11 (S100A10).

Genes annotated directly (2):
- Anxa2 (annexin A2): part of, IEA; ISO
- S100a10 (S100 calcium binding protein A10 (calpactin)): part of, IEA; ISO

Identifier: GO:1990665
Synonyms: (A2.p11)2 complex; (p11)2.(AnxA2)2 complex; Annexin A2-p11 complex; AnxA2.p11 complex; AnxA2:S100A10 heterotetramer
Parent terms: is a protein-containing complex
